Gene set: MOGGUVW
Species: Homo sapiens
Database: Harmonizome dataset CCLE Cell Line Gene CNV Profiles
Description: disease: astrocytoma, anaplastic (Cell Line Ontology, CLO_0007818)
Set type: cell line
Association: gene-cell line associations by copy number variation of gene across cell lines
Measurement: copy number variation by microarray

High copy number (68):
EXD2, CIRBP-AS1, CIRBP, KIAA1328, SLC25A33, SLC6A13, PID1, DNER, CACNA2D4, STK11, MIDN, ATP5F1D, CBARP, CXCR1, CXCR2, CXCR2P1, RUFY4, ALPG, C2orf80, ALG14, TNS1, LOC729970, CNN3, LIN28B, SLC44A3,
POTEH, COMMD10, FYN, NEO1, LINC00693, F3, KIF1B, ABCD3, RNF103-CHMP3, RMND5A, KCNQ5, ZCWPW2, FGB, FGA, FGG, CEP170, LRAT, RBM46, PLRG1, DCHS2, BIN1, SFRP2, MAP9, NPY2R, ARFIP1,
RNF175, TLR2, GUCY1B1, MIR3140, ASIC5, TDO2, ANXA2P1, FHDC1, TIGD4, TMEM154, MND1, TMEM131L, GATB, USP25, TRIM2, PRSS48, MIR4453, MIR4453HG

Low copy number (224):
KLHL28 TMPRSS9 GRIN3A WFDC8 KNG1 FBXO28 DEGS1 MIR4742 CNIH4 WDR26 MIR320B2 LBR STUM SRP9 ACBD3 LIN9 MIXL1 LEFTY1 PYCR2 LEFTY2 SDE2 RNF187 ABCB10 DUSP5P1 ACTA1
NUP133 TAF5L URB2 SPHAR RAB4A CCSAP TRIP13 PGBD5 CAPN9 C1orf198 CAPN8 MIR664A SNORA36B MIR194-1 MIR215 IARS2 CCDC185 AIDA MIA3 FAM177B BROX HHIPL2 TAF1A BPNT1 NVL
ITPKB PSEN2 JMJD4 ZNF847P LOC100130093 LINC02817 SNAP47 H3-3A MIR5008 WNT9A GUK1 IBA57 GJC2 ARF1 MIR3620 MRPL55 C1orf35 WNT3A TRIM17 MIR4666A H2BC26 H2AC25 H3-4 PRSS38 SNRPD2P2
SPRTN EXOC8 GNPAT LOC149373 ARV1 TTC13 MIR1182 FAM89A MIR4671 SLC30A10 DUSP10 HLX COQ8A TRIM11 FSAF1 TRIM67 AGT LYPLAL1 TP53BP2 CAPN2 EPRS1 CNIH3 PARP1 TSNAX LINC00582
COG2 LINC00467 BATF3 NEK2 RCOR3 TTC7B TATDN3 FLVCR1-DT FLVCR1 VASH2 ANGEL2 DISC2 STARD9 CDAN1 TTBK2 TGFB2-AS1 RRP15 SERTAD4-AS1 SERTAD4 WT1 LINC00210 ENAH RPS6KC1 RD3 TRAF5
SLC30A1 GARIN4 ATF3 NENF PPP2R5A PACC1 SNORA16B MIR3122 DTL NSL1 UBR1 LYPLAL1-AS1 MIR4427 KCNK1 MAP3K21 TLR5 SYT14 MAP10 DNAH14 MTARC1 SORL1 INTS7 EPHX1 LINC00538 PROX1
ZNF678 KCTD3 TGFB2 NRG3 AURKAP1 RNU5F-1 C1orf115 MARK1 CLEC2D RASGRP3 OBSCN LPGAT1 TMEM63A RAB3GAP2 SUSD4 NTPCR SIPA1L2 ZFP14 SMYD2 GALNT2 SPATA17 FAM238C CENPF KCNK2 SLC35F3
RHOU SUPT3H EGLN1 KCNH1 IGSF3 GLIDR DISC1 TSNAX-DISC1 RNF20 PPP3R2 AP3S1 PGAP4 TMEFF1 CAVIN4 MSANTD3-TMEFF1 MRPL50 ZNF189 ALDOB BAAT STX17-AS1 MSANTD3 XPA NCBP1 CCDC180 PCNX2
TEX10 ANP32B HEMGN TRMO FOXE1 GAS2L1P2 TMOD1 TDRD7 LOC100499484 SUGT1P4-STRA6LP-CCDC180 STX17 SEC61B ALG2 NANS GALNT12 TSTD2 TYW3 TRIM14 ANKS6 NR4A3 TGFBR1 ERP44 PLPPR1 ESRRG
